GO term: axon midline choice point recognition
Species: Xenopus tropicalis
Database: Gene Ontology annotations
Description: The recognition of molecules at the central nervous system midline choice point by an axon growth cone; this choice point determines whether the growth cone will cross the midline.
Identifier: GO:0016199
Parent terms: is a axon choice point recognition
Aspect: biological process
Evidence codes: IEA electronic annotation

Genes annotated directly (1):
- robo1 (roundabout guidance receptor 1): acts upstream of or within, IEA
